Organism: Homo sapiens
Source: miEAA, NPInter mature

microRNAs (42):
hsa-miR-103a-2-5p, hsa-miR-106b-3p, hsa-miR-107, hsa-miR-1252-5p, hsa-miR-1270, hsa-miR-1276, hsa-miR-1282, hsa-miR-182-3p, hsa-miR-188-3p, hsa-miR-195-3p, hsa-miR-196a-3p, hsa-miR-2110, hsa-miR-2115-3p, hsa-miR-221-3p, hsa-miR-28-3p, hsa-miR-302c-3p, hsa-miR-3074-3p, hsa-miR-3122, hsa-miR-3127-5p, hsa-miR-3130-3p, hsa-miR-3139, hsa-miR-3166, hsa-miR-3173-3p, hsa-miR-3175, hsa-miR-3177-3p,
hsa-miR-3190-5p, hsa-miR-4259, hsa-miR-4271, hsa-miR-4290, hsa-miR-493-3p, hsa-miR-548t-5p, hsa-miR-587, hsa-miR-589-3p, hsa-miR-608, hsa-miR-620, hsa-miR-626, hsa-miR-647, hsa-miR-662, hsa-miR-708-3p, hsa-miR-760, hsa-miR-93-3p, hsa-miR-96-3p

microRNA set: FAM107A
